# SWI5 (DNA-binding transcription factor SWI5)

Organism: Saccharomyces cerevisiae
Source: TFLink, small- and large-scale evidence

Targets (436):
AAD4 ABM1 ABP1 ABP140 ACA1 ACB1 ADH1 ADH5 ADO1 AGA1 AGA2 AIM21 AIM23 AIM44 ALD2 ALD5 ALG14 AMN1 AOS1 APA1 APL1 ARN2 ASH1 AST1 ATG1
ATG31 ATP18 ATP19 ATX1 AYT1 BAR1 BAT1 BAT2 BEM2 BET2 BGL2 BNI1 BOS1 BSC4 BUD19 BUD27 BUD28 BUD9 BUL2 CBF2 CBK1 CDC34 CDC6 CDS1 CHS1
CHS7 CLB4 CLN2 CLN3 COS1 COS12 COS3 COS4 COS6 CPR1 CRH1 CTK3 CTR1 CTS1 CUE4 CUP1-1 CWC22 CWC25 CYK3 CYS3 DAP1 DAT1 DBP9 DDI3 DDR48
DFR1 DIC1 DIE2 DIG1 DJP1 DLD1 DPM1 DSE1 DSE2 DSE3 DSE4 DUG1 ECM32 EGT2 ELF1 ELO2 ELO3 EMC5 ENO1 ENO2 ENT2 EPT1 ERG25 ERG3 ERG4
ERR1 ERR2 EST2 EXG1 FAA3 FAR7 FCY1 FIT2 FLC3 FLO9 FOB1 FRS2 FUN26 FUR1 FUS1 GAS2 GAS5 GAT1 GAT2 GAT3 GCD7 GCS1 GDH1 GDH2 GDH3
GDT1 GPN2 GPR1 GPT2 GTO3 GTR1 HAP2 HBT1 HEM25 HHF1 HMLALPHA1 HMRA1 HMX1 HNM1 HO HOR7 HRD3 HSP10 HSP12 HSP150 HXT3 IAH1 ICP55 ICS2 IGD1
IKI1 IMO32 IOC4 IPP1 ISR1 ISU2 ISY1 IWR1 IXR1 KEX2 KRE1 KSS1 LAA1 LAC1 LAP2 LAP3 LDS1 LEU1 LEU2 LOT6 LSC1 LSM2 LSM3 LSM5 LSM6
LSM7 LYS1 LYS21 MAM1 MATALPHA1 MCT1 MDH2 MDJ2 MDM36 MEK1 MET17 MET18 MF(ALPHA)1 MF(ALPHA)2 MFA1 MFA2 MGM101 MIA40 MID2 MIP6 MMF1 MNN1 MNN9 MPH2 MRP20
MRPL4 MRPS8 MSR1 MTC3 MTR2 NCB2 NCP1 NFS1 NIS1 NOP10 NOP8 NUP42 OAC1 OCA5 OLI1 OST2 OST5 OTU2 OXA1 PAH1 PAR32 PAU13 PCL2 PCL7 PCL9
PDA1 PFA3 PFY1 PGA2 PGA3 PGI1 PGK1 PHO2 PHO81 PIL1 PIR1 PIR3 PIR5 PIS1 PML39 POR1 PRI2 PRM1 PRM5 PRM9 PRP16 PRP9 PRY2 PRY3 PSA1
PSK1 PST1 PTC6 PTH1 PTR2 PUB1 PUP2 PUS7 PUT4 PXR1 PYK2 RAD53 RBL2 RCF2 REE1 RIB4 RME1 RPB10 RPC10 RPC82 RPL19B RPL23B RPL24A RPL24B RPL25
RPL26A RPL26B RPL27A RPL29 RPL2A RPL3 RPL31A RPL31B RPL33A RPL33B RPL35A RPL35B RPL36A RPL37A RPL37B RPL41A RPL41B RPL42A RPL42B RPL43A RPL43B RPL4A RPL8A RPN13 RPP0
RPP1A RPS10A RPS10B RPS17B RPS1A RPS1B RPS21A RPS21B RPS22B RPS23A RPS24B RPS25B RPS27A RPS27B RPS29A RPS29B RPS30A RPS30B RPS4A RPS6A RPS6B RRT14 RUP1 RVB2 SAD1
SAG1 SAM1 SAM2 SBH2 SCP160 SCT1 SCW11 SCW4 SDT1 SED1 SEN2 SFL1 SHE10 SHS1 SIC1 SLI1 SLM3 SMX3 SNU23 SNX3 SOL2 SPC2 SPL2 SPT4 SRL1
SSU1 STE2 STE20 STE24 STE3 STE6 SUI1 SWF1 TAF1 TAF12 TAF13 TAF8 TAH11 TAO3 TDA4 TDH1 TDH2 TDH3 TEC1 TEF1 TEF4 TGS1 THR1 TIF11 TIM10
TIM11 TIM23 TIM8 TIP1 TIP20 TIP41 TMA7 TOA1 TOM6 TOM7 TOP3 TOS6 TPM1 TPS3 TRX1 TRX2 TSC10 TSL1 TSR1 TUB2 TVP18 TWF1 TY1B-A TY1B-ER1 TY1B-LR1
TY3A-G UBC4 URA1 URA3 URA4 URM1 USE1 USO1 UTH1 UTP5 VAM3 VBA3 VCX1 VID24 VID30 VPS55 VRG4 VTH1 WHI4 WTM2 YBT1 YHB1 YIP1 YLF2 YOS9
YRF1-1 YRF1-2 YRF1-3 YRF1-4 YRF1-5 YRF1-6 YRF1-7 ZEO1 ZRT1 ZUO1 ZWF1
